# smc1

Organism: Homo sapiens
Source: Enrichr library Jensen TISSUES
Set type: genes or proteins expressed in a tissue or cell type
Resource: http://tissues.jensenlab.org/

Genes (29):
- ATAD5 (ATPase family AAA domain containing 5)
- ATRIP (ATR interacting protein)
- BRAT1 (BRCA1 associated ATM activator 1)
- CDCA5 (cell division cycle associated 5)
- CHEK2 (checkpoint kinase 2)
- CTCF (CCCTC-binding factor)
- ESCO2 (establishment of sister chromatid cohesion N-acetyltransferase 2)
- ESPL1 (extra spindle pole bodies like 1, separase)
- MDC1 (mediator of DNA damage checkpoint 1)
- NBN (nibrin)
- NIPBL (NIPBL cohesin loading factor)
- NUF2 (NUF2 component of NDC80 kinetochore complex)
- PCBD2 (pterin-4 alpha-carbinolamine dehydratase 2)
- PSMC1 (proteasome 26S subunit, ATPase 1)
- RAD17 (RAD17 checkpoint clamp loader component)
- RAD21L1 (RAD21 cohesin complex component like 1)
- REC8 (REC8 meiotic cohesin complex component)
- RFC5 (replication factor C subunit 5)
- RNF8 (ring finger protein 8)
- RPA2 (replication protein A2)
- SMC1B (structural maintenance of chromosomes 1B)
- SMC2 (structural maintenance of chromosomes 2)
- SMC4 (structural maintenance of chromosomes 4)
- STAG2 (STAG2 cohesin complex component)
- STAG3 (STAG3 cohesin complex component)
- STN1 (STN1 subunit of CST complex)
- TOPBP1 (DNA topoisomerase II binding protein 1)
- TP53BP1 (tumor protein p53 binding protein 1)
- USP37 (ubiquitin specific peptidase 37)
